Organism: Homo sapiens
Source: Gene Ontology annotations (part 1 of 4)
Aspect: cellular component
Evidence codes: EXP inferred from experiment; HDA high-throughput direct assay; HTP high-throughput experiment; IBA biological aspect of ancestor; IC inferred by curator; IDA direct assay; IEA electronic annotation; IGI genetic interaction; IMP mutant phenotype; IPI physical interaction; ISS sequence or structural similarity; NAS non-traceable author statement; TAS traceable author statement

Genes annotated directly (1390):
- GRSF1: located in, IDA; IDA PMID:29967381; HTP PMID:34800366
- MRPL20: located in, IDA; EXP PMID:25278503; EXP PMID:25838379; IDA PMID:28892042; 2 more
- TOMM70: located in, IDA; IDA PMID:20531390; IDA PMID:20628368; IDA PMID:25609812; 2 more
- CTPS2: located in, HTP PMID:34800366
- LRRK2: located in, IDA PMID:21850687
- ROMO1: located in, IDA PMID:16842742; HTP PMID:34800366
- ALDH2: is active in, IDA PMID:16440063; IDA PMID:4065146; IBA | located in, HTP PMID:34800366; ISS; IEA
- SIVA1: located in, IDA PMID:12011449
- TXN2: is active in, IDA PMID:12032145; HTP PMID:34800366; IBA | located in, IDA; IEA
- SDHB: located in, IDA; TAS PMID:2302193; HTP PMID:34800366; IEA
- ABHD18: located in, HTP PMID:34800366; IEA
- THG1L: located in, IDA; HTP PMID:34800366
- FASTKD3: located in, IDA; IDA PMID:20869947; IDA PMID:27789713; HTP PMID:34800366; 1 more
- PDHA1: is active in, ISS | located in, IDA; HDA (part of skeletal muscle tissue) PMID:20833797; NAS PMID:24534072; TAS PMID:3034892; 2 more
- PDSS1: is active in, IBA | located in, HTP PMID:34800366; IEA
- SUGCT: is active in, IBA | located in, IDA PMID:23893049; EXP PMID:34492704; HTP PMID:34800366; IEA
- PRDX3: is active in, IBA | located in, IDA; IDA PMID:17893648; IDA PMID:18262354; IDA PMID:21850687; 3 more
- TATDN1: located in, HTP PMID:34800366
- LIAS: is active in, IBA | located in, HTP PMID:34800366; ISS; IEA
- PDHX: is active in, IBA | located in, IDA; NAS PMID:24534072; HTP PMID:34800366
- SUCLG2: is active in, IBA | located in, NAS PMID:32627745; HTP PMID:34800366; IEA
- LETM2: is active in, IBA | located in, HTP PMID:34800366
- PYCR1: located in, IDA PMID:19648921; IDA PMID:23024808; IDA PMID:23743200; IEA
- PRICKLE3: is active in, IBA | located in, IDA PMID:32516135; IEA
- KMO: located in, HTP PMID:34800366
- KGD4 (alpha-ketoglutarate dehydrogenase subunit 4): located in, IDA; HTP PMID:34800366; NAS PMID:36854377; ISS; 1 more
- GDAP1L1: located in, HTP PMID:34800366
- FUNDC1: located in, HTP PMID:34800366
- PPP1R15A: located in, IDA PMID:21518769
- MRPL23: located in, IDA; EXP PMID:25278503; EXP PMID:25838379; IDA PMID:28892042; 2 more
- MRPS17: located in, EXP PMID:25838379; HTP PMID:34800366; IEA
- TPM3: located in, HTP PMID:34800366
- MRPL50: located in, IDA; EXP PMID:25278503; EXP PMID:25838379; IDA PMID:28892042; 2 more
- BLID: located in, IMP PMID:15069058; IEA
- ADCK1: located in, IDA PMID:33988507; HTP PMID:34800366; IEA
- RGS2: located in, EXP PMID:17901199; IEA
- MRPS28: located in, IDA; EXP PMID:25838379; HTP PMID:34800366; IEA
- SLC25A42: is active in, IBA | located in, IDA; HTP PMID:34800366; IEA
- MRPL41: located in, IDA; EXP PMID:25278503; EXP PMID:25838379; IDA PMID:28892042; 2 more
- TMEM186: is active in, IBA | located in, IDA; IDA PMID:32275929; HTP PMID:34800366
- CDK18: located in, HTP PMID:34800366
- MCEE (methylmalonyl-CoA epimerase): is active in, TAS PMID:11481338 | located in, HTP PMID:34800366; IEA
- ARG2: is active in, IBA | located in, IDA; HTP PMID:34800366; TAS PMID:8898077; IEA
- TIMM10B: located in, HTP PMID:34800366
- SPG7: located in, HTP PMID:34800366; TAS PMID:9635427; IEA
- HSD17B10: is active in, IBA | located in, EXP PMID:12917011; EXP PMID:18984158; NAS PMID:21593607; IDA PMID:23042678; 4 more
- DYNLL1: located in, EXP PMID:18084006; IEA
- PET117: is active in, IBA | located in, IDA PMID:22356826; HTP PMID:34800366; IDA PMID:37247699; IEA
- BCL2L1: located in, TAS PMID:10365962; IDA PMID:12011449; HTP PMID:34800366; IEA
- ATP5MGL: is active in, IBA | located in, HTP PMID:34800366
- BCL2L13: is active in, IBA; IEA | located in, IDA; NAS PMID:11262395; HTP PMID:34800366
- ATAD3B: is active in, IBA | located in, IDA; HTP PMID:34800366
- SNCA: located in, TAS (part of dopaminergic neuron) PMID:24252804; IEA
- MRPS2: located in, IDA; EXP PMID:25838379; HTP PMID:34800366; IEA
- KIFC3: located in, HTP PMID:34800366
- SIRT3: is active in, IMP PMID:25023514 | located in, IDA PMID:16079181; HTP PMID:34800366
- MRPS30: located in, IDA PMID:28892042; HTP PMID:34800366; IEA
- ATP5MC3: located in, HTP PMID:34800366
- NME4: is active in, IBA | located in, IDA; HTP PMID:34800366; TAS PMID:9099850
- MACROD1: located in, HTP PMID:34800366
- SLC25A44: is active in, IBA | located in, HTP PMID:34800366; IEA; ISS
- MRPL32: located in, EXP PMID:25278503; EXP PMID:25838379; IDA PMID:28892042; HTP PMID:34800366; 1 more
- COASY (Coenzyme A synthase): located in, IDA; HTP PMID:34800366
- GSTZ1: is active in, IDA PMID:20884751; IBA | located in, HTP PMID:34800366; ISS
- TP53: located in, IDA PMID:12667443; IDA PMID:24101517; IDA PMID:25168243; IEA
- SLC25A31: located in, IDA; HTP PMID:34800366; IEA
- MTCH2: is active in, IBA | located in, HTP PMID:34800366
- HAT1: located in, EXP PMID:32081014; IEA
- SPATA20: located in, HTP PMID:34800366
- RPIA (ribose 5-phosphate isomerase A): located in, HTP PMID:34800366
- MRPL27: located in, EXP PMID:25278503; EXP PMID:25838379; IDA PMID:28892042; HTP PMID:34800366; 1 more
- COX5B: located in, IDA; HTP PMID:34800366
- COQ2: located in, HTP PMID:34800366
- ACAD9: located in, IDA; IDA PMID:16020546; IDA PMID:20816094; HTP PMID:34800366
- TMEM69: located in, HTP PMID:34800366
- MRPL45: is active in, IDA PMID:33602856; IBA | located in, EXP PMID:25278503; EXP PMID:25838379; IDA PMID:28892042; HTP PMID:34800366; 1 more
- OXSM: is active in, IBA | located in, IDA; IMP PMID:15668256; HTP PMID:34800366; IEA
- ESR2 (estrogen receptor 2): located in, IDA PMID:15024130
- ACOT9: is active in, IBA | located in, HTP PMID:34800366; ISS; IEA
- HSDL1: is active in, IBA | located in, IDA; IDA PMID:19026618; HTP PMID:34800366; IEA
- SLC35F6: located in, IDA PMID:19154410; IEA
- UQCRQ: located in, IDA; HTP PMID:34800366; IEA
- DLD: is active in, IBA | located in, HDA (part of skeletal muscle tissue) PMID:20833797; NAS PMID:24534072; IDA PMID:29211711; TAS PMID:3278312; 3 more
- MAP2K2: located in, TAS PMID:19565474; IEA
- OCIAD1: located in, HTP PMID:34800366
- AASS: located in, TAS PMID:10567240; HTP PMID:34800366; EXP PMID:463877; IEA
- ACAD8: is active in, IBA | located in, EXP PMID:11013134; EXP PMID:12359132; HTP PMID:34800366; IEA
- SOD1: is active in, IBA | located in, IDA PMID:16790527; IDA PMID:19741096; HTP PMID:34800366
- CYP27C1: is active in, IBA | located in, HTP PMID:34800366
- NDUFB2: located in, HTP PMID:34800366
- MRPL12: located in, IDA; IDA PMID:17337445; HTP PMID:34800366
- NDUFAF3: located in, HTP PMID:34800366
- SLC25A38: is active in, IBA | located in, HTP PMID:34800366
- SCO1: located in, HTP PMID:34800366; IDA PMID:9878253; IEA
- CHCHD2: is active in, IBA | located in, IDA; IDA PMID:25662902; HTP PMID:34800366; IEA
- UQCRHL: located in, HTP PMID:34800366
- VDAC3: located in, IDA; HDA (part of skeletal muscle tissue) PMID:20833797; HTP PMID:34800366
- METTL8: is active in, IDA PMID:34774131 | located in, EXP PMID:35017528
- PPOX (protoporphyrinogen oxidase): located in, HTP PMID:34800366
- MCCC2: is active in, IBA | located in, IDA; IDA PMID:11170888; NAS PMID:11181649; HTP PMID:34800366
- COQ9: is active in, IDA PMID:27499296; IEA | located in, HDA (part of skeletal muscle tissue) PMID:20833797; HTP PMID:34800366; IEA
- ALDH5A1: is active in, IBA | located in, IDA; HDA (part of skeletal muscle tissue) PMID:20833797; HTP PMID:34800366; ISS; 1 more
- DNA2: located in, IDA; HTP PMID:34800366; IEA
- PFDN4: located in, IDA PMID:17936702; IEA
- GK3: is active in, IBA | located in, HTP PMID:34800366
- NDUFAF5: is active in, IBA | located in, IDA PMID:27226634; HTP PMID:34800366; IEA
- RAB24: located in, HTP PMID:34800366
- SPR: located in, HTP PMID:34800366
- ALDH7A1: located in, IDA; EXP PMID:20207735; IDA PMID:20207735; HTP PMID:34800366; 1 more
- COQ7: is active in, IDA PMID:25961505 | located in, IDA PMID:25961505; HTP PMID:34800366; IEA
- SLC22A4: located in, IDA; IDA PMID:16729965; HTP PMID:34800366; IEA
- KAT8: located in, IDA PMID:27768893; IEA
- QDPR: located in, HTP PMID:34800366
- FOXO3: colocalizes with, IDA (existence overlaps cellular response to glucose starvation) PMID:23283301; IEA
- MYOM2: located in, HDA (part of skeletal muscle tissue) PMID:20833797
- STARD7: located in, HTP PMID:34800366
- ALDH4A1 (aldehyde dehydrogenase 4 family member A1): is active in, IEA | located in, IDA; HTP PMID:34800366
- OCIAD2: located in, IDA; IDA PMID:29743632; HTP PMID:34800366; IEA
- MAPK3: located in, TAS PMID:19565474; IEA
- GDF5-AS1: located in, HTP PMID:34800366; IEA
- OGDH: is active in, IBA | located in, IDA; IDA PMID:29211711; HTP PMID:34800366; NAS PMID:36854377; 1 more
- TIGAR: located in, EXP PMID:23185017; IEA
- ACO2 (aconitase 2): is active in, IBA | located in, HDA (part of skeletal muscle tissue) PMID:20833797; HTP PMID:34800366; TAS PMID:9630632; IEA
- MRPL43: located in, IDA; EXP PMID:25278503; EXP PMID:25838379; IDA PMID:28892042; 2 more
- ARL4C: located in, HTP PMID:34800366
- PTAR1: located in, HTP PMID:34800366
- PRXL2B: located in, HTP PMID:34800366
- DMAC2L: located in, HTP PMID:34800366; ISS; IEA
- GLS2: is active in, IBA | located in, TAS PMID:10620514; IDA PMID:20351271; HTP PMID:34800366; IEA
- NTPCR (nucleoside-triphosphatase, cancer-related): located in, HTP PMID:34800366
- CAVIN1: located in, IDA PMID:15242332; EXP PMID:17026959; IEA
- ATP5F1EP2 (ATP synthase F1 subunit epsilon pseudogene 2): located in, HDA (part of skeletal muscle tissue) PMID:20833797; IEA
- METAP1D: is active in, IBA | located in, IDA PMID:14532271; HTP PMID:34800366; IEA
- GFM2: located in, HTP PMID:34800366; IEA
- MRPL4 (mitochondrial ribosomal protein L4): located in, EXP PMID:25278503; EXP PMID:25838379; IDA PMID:28892042; HTP PMID:34800366; 1 more
- MRPL3: located in, EXP PMID:25278503; EXP PMID:25838379; IDA PMID:28892042; HTP PMID:34800366; 1 more
- CLYBL (citramalyl-CoA lyase): is active in, IDA PMID:24334609 | located in, HTP PMID:34800366; IEA
- MSRA: located in, EXP PMID:16364291; IDA PMID:16364291; HTP PMID:34800366; IEA
- ISCA2 (iron-sulfur cluster assembly 2): is active in, IBA | located in, IDA PMID:22323289; HTP PMID:34800366; IEA
- SLIRP: located in, IDA; HDA (part of skeletal muscle tissue) PMID:20833797; HTP PMID:34800366; IEA
- ABHD11: is active in, IBA | located in, IDA; IDA PMID:32579589; HTP PMID:34800366; IEA
- COX6C: located in, IDA; HTP PMID:34800366
- NDUFA12: located in, IDA; HTP PMID:34800366; IEA
- SYNJ2BP: located in, IDA PMID:18845145; HTP PMID:34800366
- SQOR: is active in, IBA | located in, IDA; HTP PMID:34800366; IEA
- ECHS1: is active in, IBA | located in, IDA; TAS PMID:16130169; HTP PMID:34800366
- HADHA: located in, IDA; HDA (part of skeletal muscle tissue) PMID:20833797; IDA PMID:23152787; EXP PMID:29915090; 2 more
- SLC25A36: is active in, IBA | located in, IDA PMID:25320081; HTP PMID:34800366
- SPATA18: is active in, IDA PMID:38322995 | located in, IDA; IDA PMID:21264221; HTP PMID:34800366
- CCN6: located in, IDA; IDA PMID:27252383; IEA
- CASP4: located in, IDA PMID:15123740; EXP PMID:23661706; IEA
- RALA: located in, IDA PMID:21822277; IEA
- OVCA2: located in, HTP PMID:34800366
- PAK5: located in, IDA; IEA
- PUSL1: located in, IDA PMID:28082677; HTP PMID:34800366; IEA
- MRPS6: located in, IDA; EXP PMID:25838379; HTP PMID:34800366; IEA
- NDUFA10: located in, HTP PMID:34800366
- NDUFA8: located in, IDA; IDA PMID:23676665; HTP PMID:34800366; IEA
- AGPAT5: is active in, IBA | located in, IDA; IDA PMID:21173190; HTP PMID:34800366; IEA
- NDUFA5: located in, HTP PMID:34800366
- AIFM2: located in, IDA PMID:11980907
- SLC25A46 (solute carrier family 25 member 46): located in, IDA; HTP PMID:34800366; IEA
- MRPL9: located in, IDA; EXP PMID:25278503; EXP PMID:25838379; IDA PMID:28892042; 2 more
- MIMS2: is active in, IEA | located in, EXP PMID:26968549; HTP PMID:34800366
- SLC25A52: is active in, IBA | located in, IDA PMID:32906142; HTP PMID:34800366
- ACSF2: located in, HTP PMID:34800366; IEA
- UQCC1: is active in, IBA | located in, HTP PMID:34800366
- RTN4IP1: is active in, IBA | located in, HTP PMID:34800366; IEA
- BAG5: located in, IDA (existence overlaps cellular response to oxidative stress) PMID:24475098
- ACOT1: located in, HTP PMID:34800366
- GARS1: is active in, IBA | located in, EXP PMID:17529987; EXP PMID:26327585; HTP PMID:34800366; IEA
- TMEM177: located in, HTP PMID:34800366
- PANK2: located in, EXP PMID:12554685; IPI PMID:12554685; IDA PMID:15659606; EXP PMID:17825826; 4 more
- ARL2: located in, IDA PMID:30945270; HTP PMID:34800366
- FKBP8: located in, IDA; EXP PMID:16176796; HTP PMID:34800366; IEA
- CASQ1: located in, HDA (part of skeletal muscle tissue) PMID:20833797
- GLYAT: is active in, IBA | located in, IDA PMID:22475485; HTP PMID:34800366; TAS PMID:9202629; IEA; 1 more
- ACADVL (acyl-CoA dehydrogenase very long chain): located in, IDA; HTP PMID:34800366; IDA PMID:9461620; ISS
- HRK: is active in, IBA | located in, IDA PMID:15031724; IEA
- HINT3: located in, HTP PMID:34800366
- ALDH9A1: located in, HTP PMID:34800366
- SLC25A12: located in, IDA PMID:11566871; IDA PMID:19641205; HDA (part of skeletal muscle tissue) PMID:20833797; IDA PMID:24515575; 3 more
- MRPS25: located in, IDA; EXP PMID:25838379; HTP PMID:34800366; IEA
- FDXR: is active in, IDA PMID:29040572; IBA | located in, IDA; TAS PMID:2845396; HTP PMID:34800366; IEA
- SLC25A6: located in, HDA (part of skeletal muscle tissue) PMID:20833797; HTP PMID:34800366; IEA
- DTYMK: is active in, IBA | located in, HTP PMID:34800366
- TIMM17B: located in, HTP PMID:34800366
- MTLN (mitoregulin): located in, IDA PMID:32243843; ISS; IEA
- NEURL4: is active in, IDA PMID:35157000
- NDUFA9: is active in, IBA; IEA | located in, HTP PMID:34800366; IEA
- SLC35A4: located in, HTP PMID:34800366
- RAB7A: located in, IDA PMID:34432599
- PITRM1: located in, IDA; EXP PMID:26697887; HTP PMID:34800366; IEA
- LYRM9: located in, HTP PMID:34800366; IEA
- RSAD2: is active in, IBA | located in, IDA PMID:21527675; IEA
- COQ5: located in, IDA; HTP PMID:34800366
- NDUFB3: located in, HTP PMID:34800366; IEA
- MICOS10: is active in, IBA | located in, IDA; HDA (part of skeletal muscle tissue) PMID:20833797; HTP PMID:34800366
- MRPS14: located in, IDA; EXP PMID:25838379; HTP PMID:34800366; IEA
- ARHGAP26: is active in, IDA PMID:38081847
- MRPS12: located in, EXP PMID:25838379; HTP PMID:34800366; IEA
- ACSM6: located in, HTP PMID:34800366; IEA
- ACYP2: located in, HTP PMID:34800366
- RIDA: is active in, IBA | located in, HTP PMID:34800366; ISS; IEA
- SFXN5: located in, IDA PMID:30442778; HTP PMID:34800366; IEA
- MRPL30: located in, EXP PMID:25278503; EXP PMID:25838379; IDA PMID:28892042; HTP PMID:34800366; 1 more
- PARL (presenilin associated rhomboid like): located in, IDA; IDA PMID:22354088; HTP PMID:34800366
- MAVS: is active in, IDA PMID:16127453; IDA PMID:27992402; IDA PMID:31390091 | located in, IDA; EXP PMID:11780052; EXP PMID:17709747; EXP PMID:20127681; 9 more
- RMRP: located in, TAS PMID:19701182
- AADAT: is active in, IBA | located in, HTP PMID:34800366; IEA
- SSBP1: located in, IDA; IDA PMID:31550237; IDA PMID:31550240; HTP PMID:34800366; 1 more
- MALSU1: is active in, IBA | located in, IDA; IDA PMID:16548050; IDA PMID:22238376; HTP PMID:34800366
- APEX1: located in, IDA PMID:20231292; HTP PMID:34800366; IEA
- ATP5F1B: located in, IDA; IC PMID:12110673; HDA (part of skeletal muscle tissue) PMID:20833797; IDA PMID:25168243; 3 more
- HSCB: is active in, IBA | located in, IDA; TAS PMID:12938016; IDA PMID:20668094; HTP PMID:34800366; 1 more
- TXNRD2: is active in, IBA | located in, IDA; IDA PMID:10215850; NAS PMID:24601690; HTP PMID:34800366; 1 more
- PYCR2: located in, IDA PMID:23024808; IDA PMID:25865492; HTP PMID:34800366; IEA
- GATC: is active in, IBA | located in, IDA PMID:19805282; HTP PMID:34800366; IEA
- AFG1L: is active in, IBA | located in, IDA PMID:27323408; HTP PMID:34800366
- NDUFB7: located in, HDA (part of skeletal muscle tissue) PMID:20833797; HTP PMID:34800366; IEA
- SMURF1: colocalizes with, IGI with UniProtKB:Q9CUN6 PMID:22020285
- ADPRS (ADP-ribosylserine hydrolase): is active in, IBA | located in, IDA PMID:34479984; HTP PMID:34800366; IEA
- OXLD1: located in, HTP PMID:34800366
- GCDH: located in, IDA; HTP PMID:34800366; IDA PMID:37198486; TAS PMID:8541831
- SLC25A35 (solute carrier family 25 member 35): located in, HTP PMID:34800366
- MUL1: is active in, IBA | located in, IDA; IDA PMID:21597459; IMP (part of primary neuron (sensu Teleostei); part of axon; part of neuronal cell body) PMID:24898855; HTP PMID:34800366
- MRPS33: is active in, IBA | located in, HTP PMID:34800366; IEA
- QTRT2: located in, HTP PMID:34800366; ISS; IEA
- SLC27A3: is active in, IBA | located in, IDA; IDA PMID:23936004
- APOOL: located in, IDA; IDA PMID:25781180; IDA PMID:25997101; HTP PMID:34800366; 1 more
- ENDOG: located in, IDA PMID:33473107; HTP PMID:34800366; IEA
- CYP2D6: located in, IDA PMID:19438707
- CEBPZOS: located in, HTP PMID:34800366
- SYNE2: located in, IDA PMID:15671068; IEA
- KIF23 (kinesin family member 23): located in, HTP PMID:34800366
- CHCHD4: located in, IDA; IDA PMID:23676665; IDA PMID:24101517; HTP PMID:34800366; 1 more
- MRPL38: located in, IDA; EXP PMID:25278503; EXP PMID:25838379; IDA PMID:28892042; 2 more
- MCUR1: is active in, IBA | located in, HTP PMID:34800366
- LETMD1: is active in, IBA | located in, IDA; HTP PMID:34800366
- SRC: located in, IDA PMID:19767770; IEA
- SUPV3L1: located in, IDA; IDA PMID:17352692; NAS PMID:19509288; IDA PMID:19864255; 2 more
- CPS1: located in, HTP PMID:34800366; IEA
- ERAL1: located in, IDA; HTP PMID:34800366
- ATP5F1C: located in, IC PMID:12110673; NAS PMID:12887009; HTP PMID:34800366; NAS PMID:8227057; 2 more
- NDUFA13: located in, IDA; IDA PMID:12611891; IDA PMID:16826196; HTP PMID:34800366; 1 more
- PDK2: is active in, IBA | located in, IDA; HTP PMID:34800366; IEA
- NDUFB6: located in, HTP PMID:34800366; IEA
- ATPAF2: is active in, IBA | located in, HTP PMID:34800366
- BCAT2: is active in, IBA | located in, IDA; HTP PMID:34800366; TAS PMID:9165094; ISS; 1 more
- SUOX: is active in, IBA | located in, HTP PMID:34800366; IEA
- NAXD: located in, HTP PMID:34800366; IEA
- LYRM2: located in, TAS PMID:31666358; HTP PMID:34800366; IEA
- BCO2: is active in, IBA | located in, TAS PMID:21106934; ISS; IEA; ISS PMID:21106934
- NME3: is active in, IBA | located in, HTP PMID:34800366
- COX20: is active in, IBA | located in, IDA; HTP PMID:34800366
- PTRH2: located in, IDA; IDA PMID:15006356; IMP PMID:22952044; HTP PMID:34800366
- SLC25A11 (solute carrier family 25 member 11): located in, HDA (part of skeletal muscle tissue) PMID:20833797; HTP PMID:34800366
- ATP5IF1: is active in, IBA | located in, IDA; TAS PMID:10664857; IDA PMID:12110673; HDA (part of skeletal muscle tissue) PMID:20833797; 3 more
- MRPL13 (mitochondrial ribosomal protein L13): located in, EXP PMID:25278503; EXP PMID:25838379; IDA PMID:28892042; HTP PMID:34800366; 1 more
- MTFR1L: is active in, IBA | located in, HTP PMID:34800366
- NFU1: is active in, IBA | located in, IDA PMID:12886008; HTP PMID:34800366; IEA
- TMEM14C: located in, HTP PMID:34800366
- RIPK1: located in, IDA PMID:16507998
- OPA1: located in, IDA; IDA PMID:17545159; HTP PMID:34800366; IEA
- FEM1B: located in, HTP PMID:34800366
- FASTKD1: located in, IDA; IDA PMID:20869947; IDA PMID:28238724; IDA PMID:28335001; 2 more
- RMDN3: is active in, IBA | located in, IDA; IDA PMID:29858488; HTP PMID:34800366
- SMAD5: located in, EXP PMID:12849988; IEA
- TIMM10: located in, IDA; HTP PMID:34800366
- SLC44A1: located in, IDA; IDA (part of brain microvascular endothelial cell) PMID:26746385
- MTRFR (mitochondrial translation release factor in rescue): is active in, IBA | located in, IDA PMID:20186120; NAS PMID:20186120; IDA PMID:20598281; HTP PMID:34800366; 1 more
- NXNL1: is active in, IBA | located in, IDA PMID:21079812; IEA
- STOM: located in, IDA PMID:25262680; IEA
- SLC25A16: is active in, IBA | located in, HTP PMID:34800366; IEA
- TOMM40L: located in, HTP PMID:34800366
- CHCHD3: located in, IDA; HDA (part of skeletal muscle tissue) PMID:20833797; IDA PMID:25781180; IDA PMID:25997101; 3 more
- ANGEL2: located in, HTP PMID:34800366
- MRPL10: located in, IDA; EXP PMID:25278503; EXP PMID:25838379; IDA PMID:28892042; 2 more
- PTCD1: located in, IDA PMID:19651879; HTP PMID:34800366; IEA
- TOMM20: is active in, IDA PMID:32848200 | located in, IDA; IDA PMID:20628368; IDA PMID:25327288; HTP PMID:34800366; 1 more
- PFDN2: located in, IDA; IDA PMID:17936702; IEA
- MT-CO2: located in, IDA PMID:16826196; IDA PMID:22802641; HTP PMID:34800366; IEA
- SLC25A33 (solute carrier family 25 member 33): is active in, IBA | located in, HTP PMID:34800366
- UQCC4: located in, HTP PMID:34800366
- HIBCH: is active in, IBA | located in, IDA; HTP PMID:34800366; IEA
- PPIF: located in, IDA; HTP PMID:34800366
- CMC4 (C-X9-C motif containing 4): located in, IDA; HTP PMID:34800366; IDA PMID:7784073; IEA
- RMND1 (required for meiotic nuclear division 1 homolog): located in, IDA; EXP PMID:23022098; EXP PMID:23022099; IDA PMID:25604853; 2 more
- BSG: located in, HDA (part of skeletal muscle tissue) PMID:20833797
- COQ10A: is active in, IBA | located in, HTP PMID:34800366
- TEFM: located in, IDA; HTP PMID:34800366
- NENF: located in, IDA PMID:31536960; IEA
- SLC44A2: located in, IDA (part of brain microvascular endothelial cell) PMID:26746385
- EARS2: is active in, IBA | located in, IDA PMID:19805282; HTP PMID:34800366; IEA
- MFN1: located in, IDA; IDA PMID:20871098; IDA PMID:27920125; HTP PMID:34800366; 1 more
- COX7C: is active in, IBA | located in, HDA (part of skeletal muscle tissue) PMID:20833797; HTP PMID:34800366
- PTGR3 (prostaglandin reductase 3): located in, HTP PMID:34800366
- TRIM34 (tripartite motif containing 34): located in, EXP PMID:31956709; IEA
- FAM222B: located in, HTP PMID:34800366
- GADD45GIP1: is active in, IBA | located in, IDA; EXP PMID:22453275; EXP PMID:25278503; EXP PMID:25838379; 3 more
- C1QBP (complement C1q binding protein): located in, IDA; IDA PMID:19164550; HTP PMID:34800366 | part of, IDA PMID:11083468
- MRPL52: located in, IDA; EXP PMID:25278503; IDA PMID:28892042; HTP PMID:34800366; 1 more
- MCUB: located in, IDA; HTP PMID:34800366; ISS
- LONP1 (lon peptidase 1, mitochondrial): is active in, IDA PMID:8248235 | located in, IDA; HTP PMID:34800366; IEA
- SLC25A48: is active in, IBA | located in, IDA PMID:39084256
- ARMS2: located in, IDA PMID:18511946
- PGAM5: is active in, IBA | located in, IDA; HTP PMID:34800366
- CHCHD5: located in, NAS PMID:28893745; HTP PMID:34800366; IEA
- MTG2: is active in, IBA | located in, IDA PMID:33283228; HTP PMID:34800366; IEA
- UQCR10: located in, HTP PMID:34800366; IEA
- MRPL33: is active in, IBA | located in, EXP PMID:25278503; EXP PMID:25838379; IDA PMID:28892042; HTP PMID:34800366; 1 more
- C14orf119: located in, IDA; IEA
- NBR1: colocalizes with, IDA PMID:21296869
- IFIT3: located in, IDA; IDA PMID:21813773; IEA
- FOXO1: located in, ISS PMID:22510882
- HSPA1B: located in, TAS PMID:16130169
- NDUFS2: located in, HTP PMID:34800366; IDA PMID:9585441; NAS PMID:9647766
- BCL2L11: is active in, IBA | located in, IDA; HTP PMID:34800366; IEA
- NARS2: is active in, IBA | located in, IDA; IDA PMID:25807530; HTP PMID:34800366; EXP PMID:35558980; 2 more
- CARS2: is active in, IBA | located in, IDA PMID:29079736; HTP PMID:34800366; IEA
- NT5DC3: located in, HTP PMID:34800366
- UQCR11: located in, HTP PMID:34800366; IEA
- GLS: is active in, IBA | located in, IDA; NAS PMID:10719215; IDA PMID:16899818; EXP PMID:22228304; 3 more
- ALKBH7: located in, IDA; HTP PMID:34800366
- ATP5MC1: located in, IDA; HTP PMID:34800366
- MAIP1: is active in, IBA | located in, IDA; HTP PMID:34800366
- SLC25A3: located in, IDA; HTP PMID:34800366; TAS PMID:8168843
- ACSL4: located in, HTP PMID:34800366; IEA
- MRPS34: located in, IDA; HTP PMID:34800366; IEA
- MIPEP: located in, IDA; HTP PMID:34800366; TAS PMID:9073519; IEA
- NAPG: located in, IDA PMID:11278501
- TRNT1 (tRNA nucleotidyl transferase 1): is active in, IDA PMID:27317422; IBA | located in, IDA; IDA PMID:11504732; NAS PMID:21593607; HTP PMID:34800366; 1 more
- LMO7: located in, HTP PMID:34800366
- SNAP23: part of, IDA PMID:26733245
- MT-ND4: located in, IDA PMID:37198654; HTP PMID:34800366; IEA
- GPX1: is active in, IBA | located in, IDA PMID:10833429; HTP PMID:34800366; ISS; IEA
- CYP11B2: located in, IDA PMID:1741400; IDA PMID:2256920; HTP PMID:34800366; IEA
- RAB5IF: located in, IDA; IMP PMID:31536960; IEA
- NDUFV3: located in, IDA; HDA (part of skeletal muscle tissue) PMID:20833797; HTP PMID:34800366; IEA
- ATPSCKMT: is active in, IBA | located in, IDA PMID:30530489; HTP PMID:34800366
- NUDT13: located in, HTP PMID:34800366; ISS; IEA
- PTRH1: located in, HTP PMID:34800366
- TGM2: is active in, IBA | located in, IDA PMID:24349085; IEA
- SLC25A22: located in, HTP PMID:34800366
- MTIF3: is active in, IBA | located in, HTP PMID:34800366; IEA; ISS PMID:12095986
- COQ3: is active in, IBA | located in, IDA PMID:10777520; HTP PMID:34800366
- BCL2: located in, IDA; HTP PMID:34800366; IDA PMID:7896880; IDA PMID:9027314; 1 more
- ACADL: is active in, IBA | located in, HTP PMID:34800366
- FASTKD2: located in, IDA; IDA PMID:18771761; IDA PMID:20869947; HTP PMID:34800366; 1 more
- CYP27B1: is active in, IBA | located in, HTP PMID:34800366; TAS PMID:9333115; ISS; IEA
- HKDC1 (hexokinase domain containing 1): located in, IDA; IDA PMID:30517626
- USP30: located in, HTP PMID:34800366; ISS; IEA
- AGXT2: is active in, IBA; IEA | located in, IDA PMID:20018850; IDA PMID:24586340; IDA PMID:31818439; HTP PMID:34800366; 1 more
- RAB32: is active in, IBA | located in, EXP PMID:12186851; IDA PMID:25767741; IEA
- HADHB: is active in, IEA | located in, IDA; EXP PMID:21527675; HTP PMID:34800366; NAS PMID:7958339; 1 more
- REXO2: is active in, IBA | located in, IDA; IDA PMID:32365187; HTP PMID:34800366; IEA
- SLC25A23: is active in, IBA | located in, IDA; IDA PMID:15054102; IDA PMID:15123600; TAS PMID:26975899; 2 more
- EOLA2: located in, HTP PMID:34800366
- MT-ND3: located in, HTP PMID:34800366
- MSTO1: is active in, IBA | located in, HTP PMID:34800366
- ALAS2: is active in, IBA | located in, IDA PMID:10727444; IDA PMID:14643893; HTP PMID:34800366; IEA
- IFIH1: located in, IDA PMID:33727702; IEA
- CFAP410: located in, IDA PMID:9325172; IEA
- DIABLO (diablo IAP-binding mitochondrial protein): is active in, IBA | located in, IDA; TAS PMID:10929711; EXP PMID:14523016; IDA PMID:28288130; 2 more
- RCC1L: located in, HTP PMID:34800366
- METTL13: located in, EXP PMID:27659353; ISS; IEA
- STK11: located in, IDA PMID:11430832; IEA
- MARS2: is active in, IBA | located in, HTP PMID:34800366; IEA
- RFK: is active in, IBA | located in, HTP PMID:34800366
- POLRMT: located in, IDA; IDA PMID:17337445; EXP PMID:23283301; EXP PMID:29445193; 2 more
- MPC2: located in, IDA; HTP PMID:34800366; IEA
- FYN: located in, IEA; ISS (part of cardiac muscle cell; part of perinuclear region of cytoplasm) PMID:27525436
- FAHD2A: located in, HTP PMID:34800366; ISS; IEA
- NDUFC2-KCTD14: located in, HTP PMID:34800366
- NDUFV2: is active in, IEA | located in, IDA PMID:12754703; HTP PMID:34800366
- LACTB: is active in, IBA | located in, IDA; HDA (part of skeletal muscle tissue) PMID:20833797; IDA PMID:28329758; HTP PMID:34800366; 1 more
- GFM1 (G elongation factor mitochondrial 1): is active in, IBA | located in, HTP PMID:34800366; IEA
- PARK7: is active in, IBA | located in, EXP PMID:15181200; IDA PMID:15790595; IDA PMID:15944198; IDA PMID:18711745; 7 more
- AKR7A2: located in, HTP PMID:34800366; IEA
- KIF1B: is active in, IDA PMID:16225668 | located in, EXP PMID:16225668; IEA
- GABARAPL1: colocalizes with, IGI with UniProtKB:Q9Z2F7 (part of mitochondrial depolarization) PMID:20200478

GO term: mitochondrion
A semiautonomous, self replicating organelle that occurs in varying numbers, shapes, and sizes in the cytoplasm of virtually all eukaryotic cells. It is notably the site of tissue respiration.
Identifier: GO:0005739
Synonyms: mitochondria
Parent terms: is a intracellular membrane-bounded organelle; part of cytoplasm
Child terms with annotated genes: mitochondrial envelope (856); mitochondrial matrix (557); mitochondrial protein-containing complex (183)
